# DMTF1 (cyclin D binding myb like transcription factor 1)

Organism: Homo sapiens
Source: ChEA3 tissue library, muscle
Content: genes co-expressed with the factor in samples of this tissue

Co-expressed genes (300):
SREK1, NKTR, MYSM1, RBM39, ZNF292, ZKSCAN8, CCNT2, PHIP, ANKRD17, NIPBL, MON2, NSD3, SCAF11, TRIM33, NF1, OGT, CEP95, ZNF655, NFAT5, CCDC14, ZDHHC17, GOLGB1, BPTF, RIMKLB, ZNF207,
ZFYVE16, CPLANE1, PRR14L, NCBP3, USP34, TTC14, POLI, SF3B1, BDP1, DICER1, C2CD5, ALMS1, NR2C2, KMT2E, PDS5B, PBRM1, RBM5, CHD9, ARID2, ZFC3H1, NPHP3, QSER1, VPS54, U2SURP, BOD1L1,
MAGI3, BRAF, THOC1, PIK3C2A, ZC3H11A, AKAP11, BTAF1, DMXL2, RSF1, SETD2, KATNBL1, DCAF16, ATAD2B, KMT2A, MKLN1, RBM25, LATS1, BRWD3, DDX17, SON, SP1, RBM26, MLLT10, AQR, PNISR,
LUC7L, ATM, AFF4, SPICE1, PRRC2C, TET2, DMXL1, PFN1P2, TPR, HEATR5B, CPSF6, ZNF81, CDK12, THOC2, ANKRD36B, WDFY3, MARCHF1, ANKRD36, WDR27, SUPT20H, PPP1R12A, SENP6, PRP4K, PIKFYVE, OGA,
PCNX4, ZNF451, NUFIP2, CDC42BPA, ATRX, PHF3, CEP290, TCERG1, LRBA, PAN3, PHC3, ZDHHC21, POGZ, CEP295, CCDC88A, PAPOLA, PAXBP1, ERCC6L2, PUM2, ZKSCAN1, ATR, ZC3H14, ARID4B, TRPM7, CFAP44,
CNTRL, CBLB, FER, TASOR2, ZMYM2, AGO3, DGKH, TTC3, BMP2K, TENT2, GDAP2, UTRN, ZNF587, UBXN7, ZNF83, ZBTB37, CDK13, TMEM168, ARFGEF1, HIVEP1, ZNF514, SUDS3, RFX3, ZNF326, RBM12B,
ARHGAP32, SMCHD1, RAPGEF6, FUBP1, ETNK1, AHI1, CRLF3, ITPR2, ZNF789, AC092881.1, BAZ2B, MALT1, MGA, ANKRD36C, BMPR2, VPS13B, AP000769.1, ZC3H13, BCLAF1, EFCAB13, ALG13, PTAR1, ZNF84, ZNF700, DGKE,
NOTCH2NLA, MTX3, SETX, MDM4, HACE1, ZNF559, OTULIN, SYNRG, USP45, SETD5, SRSF11, JMJD1C, PDS5A, POU2F1, LRCH1, ARHGAP5, PJA2, NPAT, PHLPP2, S100PBP, SRPK2, TCF4, SMAD5, FNDC3A, CENPC,
PRPF39, RANBP2, DDX6, TRIP12, ABI2, PARP8, PIAS1, PIK3C3, ATF2, RALGAPB, FNBP4, MYO9A, SENP1, EBLN2, BIRC6, FAM135A, USP48, ZNF141, DOP1A, NHSL2, RUFY2, BRWD1, KDM5A, TASOR, CCDC66,
TIA1, RELCH, RNF217, DENND4C, AASS, LPGAT1, SENP7, TBL1XR1, ATP11B, CHD1, ZNF841, TP53BP1, PANK3, CARF, WRN, PSMD10P1, RP11-382A20.3, PTBP2, CREB1, KLF12, CCNT1, SMC6, KDM4C, PPHLN1, DST,
MAP3K2, ZNF644, TMEM161B, MPHOSPH9, UBR5, ARID4A, CLOCK, CNOT6L, PHF14, CHD6, TMEM170A, SRSF10, LRIG2, N4BP2, TAS2R30, SPATA6, FLVCR1, ANGEL2, MED23, FBXL2, KIF2A, ZNF621, TRDMT1, PWWP2A, ZNF254,
INTS6, ZNF638, ITCH, NAIP, NBEAL1, MIB1, RANBP17, CHD2, TMED8, LCOR, PGAP1, OFD1, MBTD1, REST, SMC5, NAPB, BTBD7, CTNND1, CBL, CILK1, FRYL, SLC25A36, VIRMA, RBAK, ZBED6
